male sex determination (GO:0030238)
Mus musculus, miEAA, GO Annotations indirect mature

microRNAs (54):
mmu-let-7b-5p, mmu-miR-1187, mmu-miR-124-3p, mmu-miR-124-5p, mmu-miR-133a-3p, mmu-miR-145a-5p, mmu-miR-15a-5p, mmu-miR-1928, mmu-miR-1a-3p, mmu-miR-202-3p, mmu-miR-202-5p, mmu-miR-221-3p, mmu-miR-222-3p, mmu-miR-223-3p, mmu-miR-296-3p, mmu-miR-297a-5p, mmu-miR-297b-5p, mmu-miR-297c-5p, mmu-miR-298-5p, mmu-miR-3082-5p, mmu-miR-30a-5p, mmu-miR-30b-5p, mmu-miR-30c-5p, mmu-miR-30d-5p, mmu-miR-30e-5p,
mmu-miR-320-3p, mmu-miR-324-3p, mmu-miR-329-3p, mmu-miR-343, mmu-miR-3473c, mmu-miR-34b-5p, mmu-miR-362-3p, mmu-miR-384-5p, mmu-miR-466a-5p, mmu-miR-466d-5p, mmu-miR-466e-5p, mmu-miR-466i-3p, mmu-miR-466i-5p, mmu-miR-466k, mmu-miR-466l-5p, mmu-miR-466p-5p, mmu-miR-540-3p, mmu-miR-543-3p, mmu-miR-665-3p, mmu-miR-692, mmu-miR-694, mmu-miR-702-3p, mmu-miR-712-5p, mmu-miR-758-3p, mmu-miR-759,
mmu-miR-764-3p, mmu-miR-7b-5p, mmu-miR-881-3p, mmu-miR-96-3p
